# PKR inhibitor

Organism: Homo sapiens
Source: Probes & Drugs

Targets (5):
- EIF2AK2 (eukaryotic translation initiation factor 2 alpha kinase 2): inhibitor; biochemical pActivity 6.68
- MAP3K11 (mitogen-activated protein kinase kinase kinase 11): biochemical pActivity 6.84
- NEK6 (NIMA related kinase 6): biochemical pActivity 4.22
- NEK7 (NIMA related kinase 7): biochemical pActivity 5.14
- TLK2 (tousled like kinase 2): biochemical pActivity 7.21
